Organism: Homo sapiens
Source: Enrichr library Rare Diseases AutoRIF Gene Lists
Set type: genes associated with a disease
Resource: https://amp.pharm.mssm.edu/geneshot/

Genes (9):
GPI DRD2 ARX RHO ARFGEF2 MBP MECP2 CD63 SGCE

Set: Dystonia 15 myoclonic
